microfibril
Gallus gallus, Gene Ontology annotations

Extracellular matrix components occurring independently or along with elastin. Thought to have force-bearing functions in tendon. In addition to fibrillins, microfibrils may contain microfibrillar-Associated Proteins (MFAPs): MFAP1, MFAP2 (also known as MAGP-1), MFAP3, MFAP4, and MFAP5 (also known as MAGP-2).

Identifier: GO:0001527
Synonyms: extended fibrils
Parent terms: is a supramolecular fiber; part of elastic fiber
Aspect: cellular component
Evidence codes: IBA biological aspect of ancestor; IEA electronic annotation

Genes annotated directly (2):
- MFAP2 (microfibrillar associated protein 2): is active in, IBA
- MFAP5 (microfibrillar associated protein 5): is active in, IBA

Genes annotated directly: located in, IEA (15):
A0A8V0Y7C6 A0A8V1AHK9 EMILIN2 FBN2 FBN1 FBLN2 MFAP1 THSD4 LTBP2 HSPG2 NID1 LTBP1 FBN3 COL6A1 TGFBI
